GO term: bradykinin biosynthetic process
Species: Mus musculus
Database: Gene Ontology annotations
Description: The chemical reactions and pathways resulting in the formation of the peptide hormone bradykinin.
Identifier: GO:0002936
Parent terms: is a peptide biosynthetic process
Aspect: biological process
Evidence codes: IMP mutant phenotype

Genes annotated directly (2):
- Bloc1s6 (biogenesis of lysosomal organelles complex-1, subunit 6, pallidin): acts upstream of or within, IMP PMID:12485443
- Klk1b1 (kallikrein 1-related peptidase b1): acts upstream of or within, IMP PMID:11226291
